Organism: Homo sapiens
Source: DisGeNET, curated associations
Class: Disease or Syndrome

Associated genes (5):
- SMC3 (structural maintenance of chromosomes 3): score 0.60; CTD, GENOMICS_ENGLAND; 3 papers
- RAD21 (RAD21 cohesin complex component): score 0.30; CTD; 0 papers
- SMC1A (structural maintenance of chromosomes 1A): score 0.30; CTD; 0 papers
- BRD4 (bromodomain containing 4): score 0.30; CTD; 1 papers
- NIPBL (NIPBL cohesin loading factor): score 0.30; CTD; 3 papers

Disease: Cornelia de Lange Syndrome 3
UMLS: C1853099
